Organism: Canis lupus familiaris
Source: Gene Ontology annotations
Aspect: biological process
Evidence codes: IEA electronic annotation

Genes annotated directly (1):
- BMP4 (bone morphogenetic protein 4): involved in, IEA

GO term: negative regulation of glomerulus development
Any process that decreases the rate, frequency or extent of glomerulus development, the progression of the glomerulus over time from its initial formation until its mature state. The glomerulus is a capillary tuft surrounded by Bowman's capsule in nephrons of the vertebrate kidney.
Identifier: GO:0090194
Parent terms: is a negative regulation of kidney development; is a regulation of glomerulus development
Regulates: negatively regulates glomerulus development
